WASH2P (Homo sapiens): relations recorded in curated interaction databases

WASH2P interacts with ANKRD27 (IntAct) [PMID 20923837]; ENG (IntAct) [PMID 31540324]; HNRNPH1 (BioGRID) [PMID 26760575]; SNAP23 (IntAct) [PMID 21900206]; TNFRSF21 (IntAct) [PMID 21900206]; WASHC5 (IntAct) [PMID 28514442].
WASH2P is in a complex with WASHC2A (IntAct) [PMID 14681455, 18159949, 23721880]; WASHC2C (IntAct) [PMID 14681455, 18159949, 23721880]; WASHC3 (IntAct) [PMID 14681455, 18159949, 23721880]; WASHC4 (IntAct) [PMID 14681455, 18159949, 23721880]; WASHC5 (IntAct) [PMID 14681455, 18159949, 23721880].